Organism: Saccharomyces cerevisiae S288C
Source: Saccharomyces Genome Database phenotype annotations

Genes whose perturbation gives this phenotype (33):
- VPS28 (ESCRT-I subunit protein VPS28): null, large-scale survey PMID:14605211
- SEC16 (COPII coat assembly protein SEC16): null, large-scale survey PMID:14605211
- NBA1 (Nba1p): null, large-scale survey PMID:14605211
- SEC28 (coatomer subunit epsilon): null, large-scale survey PMID:14605211
- UBX6 (Ubx6p): null, large-scale survey PMID:14605211
- PSP1 (Psp1p): null, large-scale survey PMID:14605211
- SSD1 (mRNA-binding translational repressor SSD1): null, large-scale survey PMID:14605211
- VPS4 (AAA family ATPase VPS4): null, large-scale survey PMID:14605211
- BNA2 (dioxygenase BNA2): null, large-scale survey PMID:14605211
- ERG24 (delta(14)-sterol reductase): null, large-scale survey PMID:14605211
- OSH2 (oxysterol-binding protein related protein OSH2): null, large-scale survey PMID:14605211
- YLR428C: null, large-scale survey PMID:14605211
- COQ1 (trans-hexaprenyltranstransferase): null, large-scale survey PMID:14605211
- VPS36 (ESCRT-II subunit protein VPS36): null, large-scale survey PMID:14605211
- VMA6 (H(+)-transporting V0 sector ATPase subunit d): null, classical genetics PMID:14605211
- CLN2 (cyclin CLN2): null, large-scale survey PMID:14605211
- RGL1 (Rgl1p): null, large-scale survey PMID:14605211
- SEC22 (SNAP receptor SEC22): null, large-scale survey PMID:14605211
- SIR4 (chromatin-silencing protein SIR4): null, large-scale survey PMID:14605211
- BSD2 (Bsd2p): null, large-scale survey PMID:14605211
- VMA8 (H(+)-transporting V1 sector ATPase subunit D): null, classical genetics PMID:14605211
- YGL024W: null, large-scale survey PMID:14605211
- VPS20 (ESCRT-III subunit protein VPS20): null, large-scale survey PMID:14605211
- YPT6 (Rab family GTPase YPT6): null, large-scale survey PMID:14605211
- GAS1 (1,3-beta-glucanosyltransferase GAS1): null, large-scale survey PMID:14605211
- YSA1 (ADP-ribose diphosphatase): null, large-scale survey PMID:14605211
- DOA4 (ubiquitin-specific protease DOA4): null, large-scale survey PMID:14605211
- VMA7 (H(+)-transporting V1 sector ATPase subunit F): null, classical genetics PMID:14605211
- VMA21 (Vma21p): null, classical genetics PMID:14605211
- HEM25 (Hem25p): null, large-scale survey PMID:14605211
- FIG2 (Fig2p): null, large-scale survey PMID:14605211
- GET2 (GET complex subunit GET2): null, large-scale survey PMID:14605211
- CDC50 (aminophospholipid translocase regulatory protein CDC50): null, large-scale survey PMID:14605211

Phenotype: resistance to chemicals: decreased (pyocyanine)
Parent terms: is a resistance to chemicals: decreased
